# ABplappap

Organism: Caenorhabditis elegans
Source: Alliance of Genome Resources curated wild-type expression

embryonic cell

Genes expressed here (4):
- egl-18 (Putative transcription factor egl-18): (Nematoda Life Stage, in situ reporter) PMID:11532911
- elt-6 (Transcription factor elt-6): (Nematoda Life Stage, in situ reporter) PMID:11532911
- hlh-2 (Helix-loop-helix protein hlh-2): (Nematoda Life Stage, immunohistochemistry) PMID:9187144
- ten-1 (EGF-like domain-containing protein;Teneurin-1;Tox-GHH domain-containing protein): (Nematoda Life Stage, in situ reporter) PMID:15936327

Identifier: WBbt:0006067
Parent terms: is a embryonic cell
